Myelodysplastic/myeloproliferative disease
Homo sapiens, Enrichr library Rare Diseases AutoRIF ARCHS4 Predictions

Set type: genes associated with a disease
Resource: https://amp.pharm.mssm.edu/geneshot/

Genes (200):
OSCAR, FOSL2, IL10RA, TNFRSF1B, GRAMD1A, MPEG1, LILRB3, DIAPH1, FBRS, NBEAL2, MAP3K3, ISY1-RAB43, GMIP, KHNYN, SPI1, IL4R, CSNK1G2, FURIN, EHD1, ARHGAP27, UNC93B1, HNRNPUL1, GRN, EML3, RHOG,
UPF1, BCL3, TBC1D2B, TCIRG1, EMILIN2, STAT5B, RPS6KA1, IRF5, RNF19B, NFKB1, HTT, CLASRP, ADAR, TRAPPC10, ATXN2L, PPP6R1, ELL, STX11, CD4, KDM2A, ANAPC2, TNFRSF14, ELF4, CSF2RB, KLF13,
LCP1, SLC6A6, DNM2, GATAD2A, LRCH4, DOCK2, ADGRE2, AMPD3, MYO9B, MYO1G, SEPTIN9, ACIN1, TGOLN2, HELZ2, DOCK8, RELT, IRAK3, CYTH4, CCR1, N4BP1, MAN2B1, SLC15A3, FMNL1, HCK, NCF2,
RELB, CTSS, OGFR, TGFB1, TICAM1, TATDN2, PTPN6, NFKB2, MGAT1, PIK3R5, CMTR1, STAT5A, RAPGEF1, PFKFB3, STK40, MYH9, RAB35, SUN2, SRCAP, WDR81, PPP1R18, MSN, MAPKAPK2, MCL1, TRAF1,
ARAP1, FERMT3, XPO6, SBNO2, RP11-488L18.4, IL17RA, CHST11, EHBP1L1, DCAF15, SIGLEC9, SF1, PPM1M, PTPRJ, PICALM, TRIM25, GNAI2, ARHGAP4, AOAH, PARVG, TLN1, TEP1, GRK6, AKNA, ARHGEF11, ARHGAP45,
ACSL1, SIPA1, NINJ1, IGF2R, ZC3H12A, STXBP2, UNC13D, ARHGEF2, CSK, ARRB2, NCF4, TYK2, PLCB2, LGALS9, ABCC1, NLRC5, ACTR2, ITGAX, SYK, WIPF1, CLCN7, PIK3AP1, CTSZ, PBX2, ADCY7,
HCLS1, CRTC2, GRK2, NOD2, TMEM127, GAK, SMAP2, CYTH1, SIGLEC1, CCR5, CTDSP1, THEMIS2, RIN3, SRRM2, SMCR8, AP5B1, PILRA, NRROS, LAPTM5, PHRF1, ARHGAP30, TLR4, SUPT6H, PRKCD, PLEKHO2,
TLR2, APOBR, REXO1, WAS, EFHD2, XAB2, TLR8, NADK, KDM5C, STAT6, TRIP12, TNFAIP2, ZNF592, PLEKHM2, ZDHHC5, TNIP1, ZNF710, DENND4B, NCKAP1L, SH3BP1, LYN, SP1, LCP2, LILRB2, VASP
